# MTA2 complex

Organism: Homo sapiens
Source: Harmonizome dataset CORUM Protein Complexes
Set type: protein complex
Association: protein-protein complex associations from curated complexes
Measurement: association by literature curation

Genes (7):
CHD4, RBBP7, HDAC2, HDAC1, RBBP4, MBD3, MTA2

Link: http://mips.helmholtz-muenchen.de/genre/proj/corum/complexdetails.html?id=888
